Structure: lower jaw 2nd molar
Species: Mus musculus
Database: Alliance of Genome Resources curated wild-type expression
Identifier: EMAPA:38267
Parent terms: is a lower jaw molar; is a 2nd molar
Aspect: anatomical structure

Genes expressed here (5):
- Rps6ka6 (ribosomal protein S6 kinase A6): (TS26, RNA in situ) PMID:24416220
- Rps6ka2 (ribosomal protein S6 kinase A2): (TS26, RNA in situ) PMID:24416220
- Lhx8 (LIM homeobox protein 8): (TS26, RNA in situ) PMID:12703558
- Postn (periostin, osteoblast specific factor): (TS28, immunohistochemistry) PMID:15386274; (TS25, immunohistochemistry) PMID:15386274
- Ncam1 (neural cell adhesion molecule 1): (TS22, RNA in situ) PMID:12489161; (TS22, immunohistochemistry) PMID:12489161
